Organism: Xenopus laevis
Source: Alliance of Genome Resources disease annotations
Evidence codes: IEA electronic annotation

Associated genes (1):
- elmod3.S (ELMO/CED-12 domain containing 3 S homeolog): implicated via orthology, IEA based on ELMOD3 (Hsa)

Disease: autosomal dominant nonsyndromic deafness 81
An autosomal dominant nonsyndromic deafness that has material basis in heterozygous mutation in the ELMOD3 gene on chromosome 2p11.
Identifier: DOID:0070608
Synonyms: autosomal dominant deafness 81; DFNA81; HEARING LOSS, AUTOSOMAL DOMINANT 81
Parent terms: is a autosomal dominant nonsyndromic deafness
